GO term: tRNA-uridine 2-sulfurtransferase activity
Species: Escherichia coli K-12
Database: Gene Ontology annotations
Description: Catalysis of the reaction: AH2 + ATP + S-sulfanyl-L-cysteinyl-[protein] + uridine(34) in tRNA = 2-thiouridine(34) in tRNA + A + AMP + diphosphate + H+ + L-cysteinyl-[protein].
Identifier: GO:0103016
Parent terms: is a sulfurtransferase activity; is a catalytic activity, acting on a tRNA
Aspect: molecular function
Evidence codes: IEA electronic annotation

Genes annotated directly (1):
- mnmA (tRNA-specific 2-thiouridylase): enables, IEA
